# voltage-gated calcium channel activity involved SA node cell action potential

Organism: Mus musculus
Source: Gene Ontology annotations
Aspect: molecular function
Evidence codes: IEA electronic annotation; IMP mutant phenotype; ISO sequence orthology

Enables the transmembrane transfer of a calcium ion by a voltage-gated channel across the plasma membrane of an SA node cardiac muscle cell that contributes to the depolarization phase of an action potential. A voltage-gated channel is a channel whose open state is dependent on the voltage across the membrane in which it is embedded.

Genes annotated directly (1):
- Cacna1d (calcium channel, voltage-dependent, L type, alpha 1D subunit): enables, IMP (occurs in cardiac pacemaker cell of sinoatrial node; occurs in sinoatrial node) PMID:15932895; IEA; ISO

Identifier: GO:0086059
Synonyms: voltage-gated calcium channel activity involved in SA node cardiac muscle cell action potential; voltage-gated calcium channel activity involved in SAN cardiac muscle cell action potential; voltage-gated calcium channel activity involved in sinoatrial node cardiac muscle cell action potential
Parent terms: is a voltage-gated calcium channel activity involved in cardiac muscle cell action potential
